ARID2 (AT-rich interaction domain 2)
Homo sapiens, ChEA3 tissue library, all tissues

Content: genes co-expressed with the factor in samples of this tissue

Co-expressed genes (300):
CSNK1A1, TLK1, HELLS, TRA2A, PTBP2, MMS22L, TMEM33, HNRNPH1, TTC21B, STAM, EIF4E, CNOT9, LSM12, CASP2, ETNK1, TBL1XR1, BARD1, PABPC1P1, TRIM59, SRSF6, PGBD1, CAPZA1, MAPK1IP1L, IAH1, THUMPD1,
QSER1, DCUN1D1, ZNF286A, RPL35AP23, ANP32E, RO60, SUGT1, STRN3, BAG4, ENAH, PAFAH1B2, ZNF519, CACUL1, PPP1CB, TMEM41B, SKIL, LCLAT1, ANKRD10, RP4-635E18.9, SOX4, RGPD5, ZNF284, SLC4A7, C18orf54, ADNP,
DCUN1D4, CHRNA7, AEBP2, CEP162, PDS5B, RBBP4, CHORDC1, EIF2S3, NHSL1, MRPL42, SAR1A, TRIM45, SHISA2, TMEM209, CBX5, RAP2C, DCLRE1C, ANKRD40, WTAP, INO80D, EPB41L5, PGBD2, NAA15, MDM4, LATS1,
MIER1, PELI2, KMT2C, SKIDA1, SRSF10, MTRF1, TSPYL1, SELENOI, TMTC3, RAB33B, ZNF451, CEP95, FAM76A, MORF4L1, STON2, TIA1, CARMIL1, BICD1, SBNO1, SMAD2, FAM117B, PHACTR2, ZNF814, CNTLN, RBMX,
POU5F2, CXADR, PHIP, CHD7, DCP2, FAM171B, SRSF3, RC3H1, ZIC2, ATRX, C6orf62, ALG10B, ZNF286B, ZNF121, FANCL, AGO1, PPP6R3, DNMT3A, ING3, RANBP17, UBE2N, TOR1AIP2, PCNP, GTF2E1, RAD52,
SHPRH, PTEN, THAP5, SRGAP2B, SUMO1, NUP107, OCLN, SLC39A10, MARCHF6, SERINC5, SUV39H2, GAN, DNAJA2, CCND2, ZNF124, XRCC2, RGPD6, SLX4IP, ASPM, BCL11A, CHP1, VSIG10, NUDT3, RBBP5, TULP4,
TCERG1, DEPDC1B, LARP4B, ZNF738, LIN7C, SOX11, UBE2G1, ZNF548, CRIPTO3, MIR1915HG, LRIG2, EFNA5, ZFX, SRGAP2C, ARID1B, MBD5, N4BP2L2, PRDX3, RP11-203I2.2, TP53BP1, MGA, SUDS3, PAN3, NR6A1, TIAL1,
HMGB1, EAF1, ARRDC3, USP3, ARF6, RP11-490K7.4, FUBP1, ZNF626, SLC30A7, POGZ, THRAP3, KNTC1, GDAP2, ZNG1A, AKR1B15, SMARCAD1, HAUS6P1, SKA1, SRP9, DNAJC24, ZNF107, GPBP1, AL365202.1, DPH6, WNK3,
PLEKHA5, PARD6B, MTF2, AP002962.1, PCMTD1, PRELID3B, CHD1, ZNF714, SLC22A25, KANSL1L, MIDEAS, OLA1P3, PAXBP1, ASPA, PRR4, ZNF644, CALM2, CCDC150, PRPF39, PPIL4, AASS, NUP43, UBE4A, ZBTB37, PABPC1P11,
SET, AFG2A, SOCS6, SINHCAF, RP11-460G11.2, DPYSL2, CREB1, AC002429.5, CEP97, IGDCC4, ZNF93, LCOR, EYA3, NFIB, PCDHGA8, CENPE, CTD-2311M21.2, JPH1, TCF23, SPIDR, LYSMD1, NUP155, NSUN6, TMEM126B, PALS2,
LHFPL5, FAM234B, ZNF518B, BRIP1, N4BP2, UBA6, PARPBP, R3HDM2, ZNF850, ZGRF1, CDC14A, PAPOLA, OSGEP, GPATCH2, KCNV1, LINC02898, RRP15, MPHOSPH9, PPP2R5E, RAB22A, COX18, CBR4, PIAS2, SKA2, TMED4,
G2E3, COPS8, DAAM1, PPP1R12A, CLLU1, TBC1D24, ZNF99, HAPSTR1, ZBTB10, TRAPPC2, NFIA, KPNA6, CNTNAP2, UBE2B, VRK1, CSTF1, SPATA6L, ZBTB44, MRPL39, KLHL28, TIGD1, EFCAB6, SYNJ2BP, GALR1, SAMD8
